follicle cell of egg chamber migration
Drosophila melanogaster, Gene Ontology annotations

The directed movement of an ovarian follicle cell that takes place during oogenesis. During egg chamber formation, follicle cells migrate to envelop the germ-line cysts and move in between cysts. At stage 10B, follicle cells migrate centripetally between the nurse cells and the oocyte, enclosing the anterior of the egg. An example of this is found in Drosophila melanogaster.

Identifier: GO:0007297
Parent terms: is a epithelial cell migration; part of follicle cell of egg chamber development
Child terms with annotated genes: border follicle cell migration (101); centripetally migrating follicle cell migration (5)
Aspect: biological process
Evidence codes: HMP high-throughput mutant phenotype; IEA electronic annotation; IMP mutant phenotype

Genes annotated directly (13):
- 18w (18 wheeler): involved in, IMP PMID:16607637
- BicC (Bicaudal C): involved in, HMP PMID:1783295
- bun (bunched): involved in, IMP PMID:16223477
- cup (cup): involved in, HMP PMID:1783295
- jar (jaguar): involved in, IMP PMID:10523504
- kay (kayak): involved in, IMP PMID:11472834
- kel (kelch): involved in, HMP PMID:1783295
- kug (kugelei): involved in, IEA
- LanB1 (LanB1): involved in, IMP PMID:28683315
- N (Notch): involved in, IMP PMID:16223477
- shg (shotgun): involved in, IEA
- sosie (sosie): involved in, IMP PMID:23213377
- sqd (squid): involved in, IMP PMID:7684991

Further genes annotated to more specific terms (101):
ab Abi aop apt baz bbg brn btl Burs CalpB CASK Cdc42 Ced-12 cindr Cortactin cpb Crk Cyfip Delta Dhc64C Diap1 Dlg5 dome dop dor
dsh Dsor1 EcR Egfr egh ena ex flr fz GMF hop hpo if jing kibra kuz Lar Lis-1 mbc Mhc mim mir-989 Mrtf mys nudE
Pak3 par-1 par-6 phtm pnut psidin Ptpmeg2 Pvf1 Pvr Rab11 Rab5 Rab7 Rac1 Raf Rala Rap1 Ras85D rhea Rho1 RhoL rk rols Sec15 Sec5 Sec6
Sec8 Septin1 Septin2 Shc shd shi sl slbo Socs36E spi spoon sqh stai Stat92E tai tj tsr twf upd1 usp Vang Vav veli wts yki
zip
